atp5a1
Homo sapiens, Harmonizome dataset GeneRIF Biological Term Annotations

ATP synthase, H+ transporting, mitochondrial F1 complex, alpha subunit 1, cardiac muscle. This gene encodes a subunit of mitochondrial ATP synthase. Mitochondrial ATP synthase catalyzes ATP synthesis, using an electrochemical gradient of protons across the inner membrane during oxidative phosphorylation. ATP synthase is composed of two linked multi-subunit complexes: the soluble catalytic core, F1, and the membrane-spanning component, Fo, comprising the proton channel. The catalytic portion of mitochondrial ATP synthase consists of 5 different subunits (alpha, beta, gamma, delta, and epsilon) assembled with a stoichiometry of 3 alpha, 3 beta, and a single representative of the other 3. The proton channel consists of three main subunits (a, b, c). This gene encodes the alpha subunit of the catalytic core. Alternatively spliced transcript variants encoding the different isoforms have been identified. Pseudogenes of this gene are located on chromosomes 9, 2, and 16. [provided by RefSeq, Mar 2012] (NCBI Entrez Gene Database, 498)

Set type: biological term
Association: gene-biological term associations from literature-supported statements describing functions of genes
Measurement: association by literature curation

Genes (2):
ATP5F1A TP53
